# increased RNA level during cellular response to adenine starvation

Organism: Schizosaccharomyces pombe
Source: PomBase single-locus phenotype annotations

A cell phenotype observed in the vegetative growth phase of the life cycle in which the amount of RNA measured in a cell during a cellular response to adenine starvation is higher than normal. Total RNA or a specific RNA may be affected.

Genes whose perturbation gives this phenotype (3):
- ade1 (phosphoribosylamine-glycine ligase/phosphoribosylformylglycinamidine cyclo-ligase): ade1-40 (unknown, Not assayed or wild type, Northern assay) PMID:7565608
- ade4 (amidophosphoribosyltransferase Ade4): ade4-31 (unknown, Not assayed or wild type, Northern assay) PMID:7565608
- ade6 (phosphoribosylaminoimidazole carboxylase Ade6): ade6-D1 (unknown, Not assayed or wild type, Northern assay) PMID:7565608

Identifier: FYPO:0001242
Synonyms: increased RNA level during cellular response to adenine depletion; increased RNA level during cellular response to adenine deprivation; increased RNA level during cellular response to adenine starvation during vegetative growth; increased transcript level during cellular response to adenine starvation
Parent terms: is a increased RNA level during vegetative growth
